Organism: Homo sapiens
Source: miEAA, MNDR precursor

microRNAs (2):
- hsa-mir-151a
- hsa-mir-1973

microRNA set: Hantavirus infection
